T follicular helper cell differentiation
Macaca mulatta, Gene Ontology annotations

The process in which a relatively unspecialized T cell acquires specialized features of a mature T follicular helper cell.

Identifier: GO:0061470
Synonyms: T-helper follicular cell differentiation
Parent terms: is a T-helper cell differentiation; is a exhausted T cell differentiation
Aspect: biological process
Evidence codes: IEA electronic annotation

Genes annotated directly: involved in, IEA (7):
TBK1, IL21, ICOSLG, ASCL2, ICOS, PIK3R1, GPR183
